Gene set: regulation of TORC1 signaling (GO:1903432)
Species: Danio rerio
Database: FishEnrichr library GO Biological Process 2018
Set type: genes annotated to a Gene Ontology biological process

Genes (10):
rnf152, samtor, sec13, seh1l, sesn1, sesn2, sesn3, si:ch211-125a15, si:zfos-80g12, smcr8b
